Organism: Mus musculus
Source: Gene Ontology annotations
Aspect: biological process
Evidence codes: IMP mutant phenotype

Genes annotated directly (1):
- Tgfb1 (transforming growth factor, beta 1): acts upstream of or within, IMP (occurs in mammary gland duct) PMID:18614704

Further genes annotated to more specific terms (5):
- Areg (amphiregulin)
- Esr1 (estrogen receptor 1 (alpha))
- Med1 (mediator complex subunit 1)
- Tfap2c (transcription factor AP-2, gamma)
- Wnt5a (WNT family member 5A)

GO term: branch elongation involved in mammary gland duct branching
The developmental growth process in which a branch of a mammary gland duct elongates.
Identifier: GO:0060751
Synonyms: mammary gland duct branch elongation
Parent terms: is a branch elongation of an epithelium; part of branching involved in mammary gland duct morphogenesis
Child terms with annotated genes: dichotomous subdivision of terminal units involved in mammary gland duct morphogenesis (2); epithelial cell proliferation involved in mammary gland duct elongation (5)
